Phenotype: Fine hair
Species: Homo sapiens
Database: Human Phenotype Ontology gene annotations
Description: Hair that is fine or thin to the touch.
Identifier: HP:0002213
Synonyms: Fine hair shaft; Fine hair texture; Thin hair; Thin hair shaft; Thin hair texture; Thinned hair
Parent terms: is a Abnormality of hair texture

Genes with this phenotype in their diseases (91):
- KRT74 (keratin 74): Woolly hair (ORPHA:170, very frequent); Hypotrichosis simplex of the scalp (ORPHA:90368, very frequent)
- KRT71 (keratin 71): Woolly hair (ORPHA:170, very frequent)
- RNU4ATAC (RNA, U4atac small nuclear): microcephalic osteodysplastic primordial dwarfism type I (OMIM:210710, 1/10)
- TRMT10A (tRNA methyltransferase 10A): Primary microcephaly-mild intellectual disability-young-onset diabetes syndrome (ORPHA:391408, occasional)
- SLC7A7 (solute carrier family 7 member 7): lysinuric protein intolerance (OMIM:222700)
- BCS1L (BCS1 ubiquinol-cytochrome c reductase complex chaperone): Björnstad syndrome (ORPHA:123, frequent)
- EDARADD (EDAR associated via death domain): ectodermal dysplasia 10A, hypohidrotic/hair/nail type, autosomal dominant (OMIM:129490); Autosomal recessive hypohidrotic ectodermal dysplasia (ORPHA:248, very frequent)
- IFT43 (intraflagellar transport 43): cranioectodermal dysplasia 3 (OMIM:614099)
- ALX4 (ALX homeobox 4): frontonasal dysplasia with alopecia and genital anomaly (OMIM:613451, 1/2); Frontonasal dysplasia-alopecia-genital anomalies syndrome (ORPHA:228390, frequent)
- TINF2 (TERF1 interacting nuclear factor 2): Revesz syndrome (OMIM:268130); dyskeratosis congenita, autosomal dominant 3 (OMIM:613990)
- DYM (dymeclin): Dyggve-Melchior-Clausen disease (OMIM:223800, 1/2)
- PIGL (phosphatidylinositol glycan anchor biosynthesis class L): CHIME syndrome (ORPHA:3474, occasional); CHIME syndrome (OMIM:280000, 7/8)
- LIPH (lipase H): Woolly hair (ORPHA:170, very frequent)
- LPAR6 (lysophosphatidic acid receptor 6): Woolly hair (ORPHA:170, very frequent)
- ERCC2 (ERCC excision repair 2, TFIIH core complex helicase subunit): trichothiodystrophy 1, photosensitive (OMIM:601675)
- NSD1 (nuclear receptor binding SET domain protein 1): Weaver syndrome (ORPHA:3447, frequent)
- WBP4 (WW domain binding protein 4): NEURODEVELOPMENTAL DISORDER WITH HYPOTONIA, FEEDING DIFFICULTIES, FACIAL DYSMORPHISM, AND BRAIN ABNORMALITIES (OMIM:620852, 3/7)
- CBL (Cbl proto-oncogene): CBL-related disorder (OMIM:613563, 1/3)
- EDAR (ectodysplasin A receptor): ectodermal dysplasia 10A, hypohidrotic/hair/nail type, autosomal dominant (OMIM:129490); Autosomal recessive hypohidrotic ectodermal dysplasia (ORPHA:248, very frequent)
- SMARCAL1 (SNF2 related chromatin remodeling annealing helicase 1): Schimke immuno-osseous dysplasia (OMIM:242900, 1/1)
- TRIM8 (tripartite motif containing 8): focal segmental glomerulosclerosis and neurodevelopmental syndrome (OMIM:619428, 1/5)
- KRT81 (keratin 81): Monilethrix (ORPHA:573, very frequent)
- ABCD1 (ATP binding cassette subfamily D member 1): Adrenomyeloneuropathy (ORPHA:139399, frequent)
- HPD (4-hydroxyphenylpyruvate dioxygenase): Hawkinsinuria (ORPHA:2118, very frequent)
- RAF1 (Raf-1 proto-oncogene, serine/threonine kinase): Noonan syndrome 5 (OMIM:611553, 3/23)
- PPP1R15B (protein phosphatase 1 regulatory subunit 15B): microcephaly, short stature, and impaired glucose metabolism 2 (OMIM:616817); Primary microcephaly-mild intellectual disability-young-onset diabetes syndrome (ORPHA:391408, occasional)
- XPO1 (exportin 1): 2p15p16.1 microdeletion syndrome (ORPHA:261349, occasional)
- TRPS1 (transcriptional repressor GATA binding 1): trichorhinophalangeal syndrome type I (OMIM:190350); trichorhinophalangeal syndrome, type III (OMIM:190351, 2/2)
- REL (REL proto-oncogene, NF-kB subunit): 2p15p16.1 microdeletion syndrome (ORPHA:261349, occasional)
- PORCN (porcupine O-acyltransferase): Focal dermal hypoplasia (ORPHA:2092, frequent)
- ZFX (zinc finger protein X-linked): intellectual developmental disorder, X-linked, syndromic 37 (OMIM:301118, 2/18)
- HECTD4 (HECT domain E3 ubiquitin protein ligase 4): neurodevelopmental disorder with seizures, spasticity, and complete or partial agenesis of the corpus callosum (OMIM:620250, 1/7)
- KRT83 (keratin 83): Monilethrix (ORPHA:573, very frequent)
- CDH3 (cadherin 3): Hypotrichosis with juvenile macular degeneration (ORPHA:1573, frequent)
- RLIM (ring finger protein, LIM domain interacting): intellectual disability, X-linked 61 (OMIM:300978, 2/3)
- SMAD4 (SMAD family member 4): Myhre syndrome (OMIM:139210)
- BRAF (B-Raf proto-oncogene, serine/threonine kinase): Cardiofaciocutaneous syndrome (ORPHA:1340, very frequent)
- HRAS (HRas proto-oncogene, GTPase): Woolly hair nevus (ORPHA:79414, very frequent)
- TP63 (tumor protein p63): Rapp-Hodgkin syndrome (OMIM:129400); ADULT syndrome (ORPHA:978, very frequent); EEC syndrome (ORPHA:1896, occasional)
- KRT25 (keratin 25): Woolly hair (ORPHA:170, very frequent); wooly hair, autosomal recessive 3 (OMIM:616760)
- KAT6B (lysine acetyltransferase 6B): Genitopatellar syndrome (ORPHA:85201, frequent)
- ITGA3 (integrin subunit alpha 3): epidermolysis bullosa, junctional 7, with interstitial lung disease and nephrotic syndrome (OMIM:614748)
- SPINK5 (serine peptidase inhibitor Kazal type 5): Netherton syndrome (ORPHA:634, very frequent)
- KRT86 (keratin 86): Monilethrix (ORPHA:573, very frequent)
- GJB6 (gap junction protein beta 6): Clouston syndrome (OMIM:129500); Hidrotic ectodermal dysplasia (ORPHA:189, occasional)
- MED12 (mediator complex subunit 12): FG syndrome 1 (OMIM:305450)
- BCL11A (BCL11 transcription factor A): 2p15p16.1 microdeletion syndrome (ORPHA:261349, occasional)
- CARS1 (cysteinyl-tRNA synthetase 1): microcephaly, developmental delay, and brittle hair syndrome (OMIM:618891, 3/4)
- MAP2K2 (mitogen-activated protein kinase kinase 2): Cardiofaciocutaneous syndrome (ORPHA:1340, very frequent)
- FEM1B (fem-1 homolog B): neurodevelopmental disorder with behavioral, ear, and skeletal abnormalities (OMIM:621263, 3/3)
- DEAF1 (DEAF1 transcription factor): intellectual disability, autosomal dominant 24 (OMIM:615828, 3/4)
- ALMS1 (ALMS1 centrosome and basal body associated protein): Alström syndrome (ORPHA:64, occasional)
- PUM1 (pumilio RNA binding family member 1): neurodevelopmental disorder with motor abnormalities, seizures, and facial dysmorphism (OMIM:620719, 1/1)
- DCAF17 (DDB1 and CUL4 associated factor 17): Woodhouse-Sakati syndrome (OMIM:241080)
- KCTD1 (potassium channel tetramerization domain containing 1): scalp-ear-nipple syndrome (OMIM:181270, 7/12)
- EDA (ectodysplasin A): X-linked hypohidrotic ectodermal dysplasia (OMIM:305100, 1/1)
- FLNA (filamin A): Melnick-Needles syndrome (OMIM:309350, 1/1)
- ITPR3 (inositol 1,4,5-trisphosphate receptor type 3): immunodeficiency 133 (OMIM:621254, 4/5)
- OCRL (OCRL inositol polyphosphate-5-phosphatase): Oculocerebrorenal syndrome of Lowe (ORPHA:534, frequent)
- TWIST2 (twist family bHLH transcription factor 2): Ablepharon macrostomia syndrome (ORPHA:920, very frequent)
- COL3A1 (collagen type III alpha 1 chain): Acrogeria (ORPHA:2500, very frequent)
- CDSN (corneodesmosin): Hypotrichosis simplex of the scalp (ORPHA:90368, very frequent)
- CSTB (cystatin B): Autosomal recessive hypohidrotic ectodermal dysplasia (ORPHA:248, very frequent)
- KRAS (KRas proto-oncogene, GTPase): Cardiofaciocutaneous syndrome (ORPHA:1340, very frequent); cardiofaciocutaneous syndrome 2 (OMIM:615278)
- BRF1 (BRF1 general transcription factor IIIB subunit): cerebellar-facial-dental syndrome (OMIM:616202, 6/6); Cerebellar-facial-dental syndrome (ORPHA:444072, very frequent)
- PCNT (pericentrin): Microcephalic osteodysplastic primordial dwarfism type II (ORPHA:2637, very frequent)
- GNPTAB (N-acetylglucosamine-1-phosphate transferase subunits alpha and beta): Mucolipidosis type II (ORPHA:576, occasional)
- DSG4 (desmoglein 4): Monilethrix (ORPHA:573, very frequent)
- SUOX (sulfite oxidase): isolated sulfite oxidase deficiency (OMIM:272300)
- IFT140 (intraflagellar transport 140): Cranioectodermal dysplasia 5 (OMIM:621180, 2/2)
- SIN3B (SIN3 transcription regulator family member B): SIN3-related intellectual disability syndrome due to a point mutation (ORPHA:500166, occasional)
- RMRP (RNA component of mitochondrial RNA processing endoribonuclease): cartilage-hair hypoplasia (OMIM:250250)
- MSX1 (msh homeobox 1): Hypodontia-dysplasia of nails syndrome (ORPHA:2228, frequent)
- IFT122 (intraflagellar transport 122): cranioectodermal dysplasia 1 (OMIM:218330)
- SATB2 (SATB homeobox 2): SATB2-associated syndrome due to a chromosomal rearrangement (ORPHA:251028, occasional); 2q32q33 deletion syndrome (ORPHA:251019, frequent)
- PYCR1 (pyrroline-5-carboxylate reductase 1): PYCR1-related de Barsy syndrome (OMIM:614438, 1/1)
- IKBKG (inhibitor of nuclear factor kappa B kinase regulatory subunit gamma): incontinentia pigmenti (OMIM:308300)
- NAA10 (N-alpha-acetyltransferase 10, NatA catalytic subunit): Ogden syndrome (OMIM:300855, occasional); Ogden syndrome (ORPHA:276432, frequent)
- GJA1 (gap junction protein alpha 1): Oculodentodigital dysplasia (ORPHA:2710, occasional); oculodentodigital dysplasia (OMIM:164200); oculodentodigital dysplasia, autosomal recessive (OMIM:257850, 2/2)
- TSHZ3 (teashirt zinc finger homeobox 3): 19q13.11 microdeletion syndrome (ORPHA:217346, frequent)
- CILK1 (ciliogenesis associated kinase 1): Cranioectodermal dysplasia 6 (OMIM:621337, 1/1)
- WDR35 (WD repeat domain 35): short-rib thoracic dysplasia 7 with or without polydactyly (OMIM:614091)
- WNT10A (Wnt family member 10A): odonto-onycho-dermal dysplasia (OMIM:257980); Autosomal recessive hypohidrotic ectodermal dysplasia (ORPHA:248, very frequent)
- NBAS (NBAS subunit of NRZ tethering complex): short stature-optic atrophy-Pelger-Huët anomaly syndrome (OMIM:614800, 25/34)
- MAP2K1 (mitogen-activated protein kinase kinase 1): Cardiofaciocutaneous syndrome (ORPHA:1340, very frequent)
- SKIC3 (SKI3 subunit of superkiller complex): trichohepatoenteric syndrome 1 (OMIM:222470)
- SUZ12 (SUZ12 polycomb repressive complex 2 subunit): Weaver syndrome (ORPHA:3447, frequent)
- GATAD2B (GATA zinc finger domain containing 2B): Severe intellectual disability-poor language-strabismus-grimacing face-long fingers syndrome (ORPHA:363686, frequent)
- EZH2 (enhancer of zeste 2 polycomb repressive complex 2 subunit): Weaver syndrome (OMIM:277590, 11/13); Weaver syndrome (ORPHA:3447, frequent)
- CTC1 (CST telomere replication complex component 1): cerebroretinal microangiopathy with calcifications and cysts 1 (OMIM:612199, 2/13)
- SIN3A (SIN3 transcription regulator family member A): chromosome 15q24 deletion syndrome (OMIM:613406, 3/9); SIN3-related intellectual disability syndrome due to a point mutation (ORPHA:500166, occasional)

Genes in whose patients this phenotype was looked for and not seen (1):
- MSX1 : tooth and nail syndrome (OMIM:189500, 0/9)
